ICD10:K0
Homo sapiens, DISEASES (Jensen lab), knowledge channel; confidence from 1 to 5

Genes annotated directly: confidence 5, MedlinePlus | confidence 4, UniProtKB-KW (18):
- AMTN (amelotin)
- DLX3 (distal-less homeobox 3)
- SP6 (Sp6 transcription factor)
- MMP20 (matrix metallopeptidase 20)
- WDR72 (WD repeat domain 72)
- SACK1H (scaffolding CK1 anchoring protein H)
- FAM20A (FAM20A golgi associated secretory pathway pseudokinase)
- AMBN (ameloblastin)
- ENAM (enamelin)
- ITGB6 (integrin subunit beta 6)
- RELT (RELT TNF receptor)
- SLC24A4 (solute carrier family 24 member 4)
- KLK4 (kallikrein related peptidase 4)
- LAMB3 (laminin subunit beta 3)
- AMELX (amelogenin X-linked)
- GPR68 (G protein-coupled receptor 68)
- ODAPH (odontogenesis associated phosphoprotein)
- ACP4 (acid phosphatase 4)

Genes annotated directly: confidence 4, UniProtKB-KW (7):
PEX1, SLC10A7, SLC13A5, CNNM4, LTBP3, ROGDI, PEX6

Genes annotated directly: confidence 5, MedlinePlus (7):
LAMC2 COL17A1 COL7A1 LAMA3 KLF14 ARHGAP6 DSPP
